Organism: Homo sapiens
Source: miEAA, GO Annotations mature

microRNAs (2):
hsa-miR-301b-3p, hsa-miR-130b-3p

microRNA set: lipoprotein transport (GO:0042953)
